Axenfeld anomaly
Homo sapiens, Orphanet rare diseases and associated genes

A rare, congenital, ocular defect caused by anterior segment dysgenesis and characterized by anteriorly displaced Schwalbe's line and iris bands extending into the cornea. In contrast, Rieger's anomaly includes characteristic iris and pupil anomalies.

Identifier: ORPHA:98978
Parent terms: is a Anterior segment developmental anomaly without extraocular manifestations

Associated genes (2):
- PITX2 (paired like homeodomain 2): disease-causing germline mutation(s), PMID:19513095 PMID:24433355
- FOXC1 (forkhead box C1): disease-causing germline mutation(s), PMID:9620769 PMID:11170889
